Organism: Homo sapiens
Source: Enrichr library Rummagene kinases
Set type: gene sets mined from supplementary tables of open-access papers
Resource: https://rummagene.com/

Genes (19):
- BRCA1 (BRCA1 DNA repair associated)
- CCND1 (cyclin D1)
- BCOR (BCL6 corepressor)
- ATRX (ATRX chromatin remodeler)
- ASXL1 (ASXL transcriptional regulator 1)
- CEBPA (CCAAT enhancer binding protein alpha)
- BCORL1 (BCL6 corepressor like 1)
- CREBBP (CREB binding lysine acetyltransferase)
- CALR (calreticulin)
- ACD (ACD shelterin complex subunit and telomerase recruitment factor)
- BRCC3 (BRCA1/BRCA2-containing complex subunit 3)
- CBL (Cbl proto-oncogene)
- BRCA2 (BRCA2 DNA repair associated)
- BRAF (B-Raf proto-oncogene, serine/threonine kinase)
- ATR (ATR checkpoint kinase)
- B2M (beta-2-microglobulin)
- CDKN2A (cyclin dependent kinase inhibitor 2A)
- CDKN2B (cyclin dependent kinase inhibitor 2B)
- ATM (ATM serine/threonine kinase)

Gene set: PMC9006286-advancesADV2021004856-suppl1.docx-6-ABL1 ABL1
Study: PMC9006286
